Transcription factor: TEF (TEF transcription factor, PAR bZIP family member)
Species: Homo sapiens
Database: ChEA3 tissue library, lung
Content: genes co-expressed with the factor in samples of this tissue

Co-expressed genes (300):
PER3, HLF, DAB2IP, TMEM125, SUSD2, MMP28, SELENBP1, APLP2, CTDSP2, RPS6KA2, SLC1A1, ZBTB4, CGNL1, GPD1L, MTARC2, DHCR24, SFTPD, IRX3, DGCR2, C1orf116, LTBP4, KCNS3, SORT1, TNS2, CACNA2D2,
ZBTB22, TNS1, WDTC1, PHF2, CTSO, TOM1L2, UBL3, PACSIN2, CYS1, NPNT, BCAM, SLC34A2, ANKS1A, CBX7, CLDN18, TOB2, SFTPA1, CYBRD1, ANOS1, PRX, SFTA3, AQP1, MKNK2, TIMP3, CTSH,
RAB11FIP1, TRIM8, SLC39A8, SELENOP, RXRA, NKX2-1, NPR1, ADD1, FHDC1, EFCC1, TPPP, LAMP3, PLA2G4F, ARHGAP31, ARHGEF17, MAOA, MGAT3, CNKSR1, CRY2, MAMDC2, SCNN1B, CLEC14A, MEGF6, PDZD2, LGI3,
CABLES1, SH3D19, HDAC7, SNX30, SREBF2, RAB17, NHERF2, CLIC5, NEBL, ADGRF5, ADH1B, TSPAN12, AGER, USP19, SFTPC, AOC3, AXIN2, EMP2, SKI, TNNC1, KLF13, BCL2L2, SLC15A2, PTPRU, RAPGEF3,
CNOT12, AQP4, HSPA12B, ATOH8, SNX1, EPAS1, ELAPOR2, NAPSA, AHNAK, ARRB1, TSPAN13, ESRP2, PPL, KANK2, CDC50B, PRKCZ, HSD17B4, KHNYN, SCARB2, NBL1, PTPN21, ARAP1, SCN4B, SFTPA2, FMO2,
MAP3K6, MLLT6, ENTREP1, SYNPO, PLXND1, ARHGEF2, LRIG1, CRTAC1, LAMB2, SEMA3G, HEG1, SDC4, RASGRF1, TMEM63B, TGFBR2, LMO7, EDNRB, DOCK9, NFIX, FIBIN, DHX58, DRAM1, PPP1R13B, BAIAP2, ABCA3,
VEGFD, EVPL, PPP2CB, EVA1A, FOLR1, PPP2R5A, TMT1A, WWC2, PEBP4, GRAMD2A, MMRN2, HSD17B6, STAT6, LTBP3, TLE2, ALAD, CDC42BPG, C4BPA, ACE, MYH14, THRA, CLEC3B, PBX2, ITLN2, SPRING1,
WNT3A, GPIHBP1, EPB41L5, CEBPA, NUDT16, ILRUN, TMPRSS2, N4BP1, DAAM2, NDNF, TNXB, TBC1D2B, CASKIN2, CYP4B1, RASL12, NUMA1, CYB561, RGL1, ASAP3, CTNND1, GSN, ZCCHC14, RAMP2, VIPR1, PRELP,
LIMCH1, PLXNA2, WFS1, ERG, FOXO4, DUOX1, ROBO4, FYCO1, FZD4, RAB5B, SPARCL1, C1orf21, CPA3, MAPK13, AHCYL2, ACVRL1, VPS39, HYAL2, ID4, PTPRB, CDH5, DTX4, MUC1, ST6GALNAC5, SLC27A3,
RHOBTB2, UPK3B, AGAP3, CALCOCO1, WIF1, GIMAP8, C1orf198, KIAA0408, MID1IP1, CD302, ACADL, HTT, CDKN2B, SOD3, NIBAN2, GALNT18, ARAP3, UNC13B, DYNLL2, DLC1, TBX4, ALS2CL, YAP1, MFSD2A, IRX2,
SHROOM3, NOP53, CHRDL1, NRBP2, FHL5, CTNNBIP1, ETV1, CTDSP1, SEMA3B, CPNE2, STXBP6, SLC44A2, SNX25, H6PD, RBMS2, NDST1, TBC1D9, EFCAB14, LMTK1, CRAMP1, GGTLC1, KLF9, HYAL1, NXPH3, MYO1D,
ARHGEF15, A2M, PRKAR1A, SAP30L, IGSF10, CAT, RNASE1, GATA6, NTN4, SCNN1A, C1QTNF7, PCDH1, SACK1E, RAI2, CDS1, DDX17, HDAC11, SLC25A23, IGIP, DUOXA1, C1orf115, LGALS3BP, AMIGO1, C2, EFNB2
